GO0006777 mo molybdopterin cofactor biosynthetic process
Mus musculus, miEAA, miRWalk GO mature

microRNAs (1):
- mmu-miR-340-5p
